Curated Gene Ontology annotations of one organism
Evidence codes: ISS sequence or structural similarity

host cell cytoplasm (cellular component, GO:0030430)
- PA (Protein PA-X): located in, ISS

host cell nucleus (cellular component, GO:0042025)
- PA: located in, ISS

Organism: Influenza A virus (A/Memphis/18/1978(H3N2))
